Organism: Homo sapiens
Source: Human Protein Atlas

Genes (28):
AARS2, BMP15, BNC1, C14orf39, DIAPH2, ERCC6, FANCM, FIGLA, FMR1, FOXL2, GDF9, HFM1, HSF2BP, KASH5, MCM8, MEIOB, MGA, MSH4, MSH5, NOBOX, NR5A1, POF1B, SPATA22, STAG3, SYCE1,
SYCP2L, TP63, XRCC2

Gene class: Premature ovarian failure
